# GINS complex

Organism: Homo sapiens
Source: Gene Ontology annotations
Aspect: cellular component
Evidence codes: IBA biological aspect of ancestor; IEA electronic annotation; IPI physical interaction

A heterotetrameric protein complex that associates with replication origins, where it is required for the initiation of DNA replication, and with replication forks.

Genes annotated directly (5):
- GINS4 (GINS complex subunit 4): part of, IPI PMID:17417653; IBA
- SLC5A8 (solute carrier family 5 member 8): part of, IEA
- GINS3 (GINS complex subunit 3): part of, IPI PMID:17417653; IBA
- GINS2 (GINS complex subunit 2): part of, IPI PMID:17417653; IBA; IEA
- GINS1 (GINS complex subunit 1): part of, IPI PMID:17417653; IEA; IBA

Identifier: GO:0000811
Synonyms: Go, Ichi, Ni and San complex
Parent terms: is a DNA replication preinitiation complex; part of nuclear chromosome
